Structure: proepicardium
Species: Mus musculus
Database: Alliance of Genome Resources curated wild-type expression
Identifier: EMAPA:36025
Parent terms: part of trunk mesenchyme
Aspect: anatomical structure

Genes expressed here (20):
- Flrt3 (fibronectin leucine rich transmembrane protein 3): (TS15, knock-in reporter) PMID:18448090
- Tnc (tenascin C): (TS15, RNA in situ) PMID:12823230; (TS15, knock-in reporter) PMID:12823230
- Fn1 (fibronectin 1): (TS15, immunohistochemistry) PMID:12021259
- Kdr (kinase insert domain protein receptor): (TS15, immunohistochemistry) PMID:21932312; (TS15, RT-PCR) PMID:26739565
- Asb4 (ankyrin repeat and SOCS box-containing 4): (TS15, RNA in situ) PMID:17636018
- Erg (ETS transcription factor): (TS15, immunohistochemistry) PMID:21932312
- Tbx18 (T-box18): (TS15, immunohistochemistry) PMID:21871065; (TS15, RNA in situ) PMID:21138976
- Mab21l2 (mab-21-like 2): (TS15, RNA in situ)
- Cdh1 (cadherin 1): (TS15, immunohistochemistry) PMID:18265012
- Tal1 (T cell acute lymphocytic leukemia 1): (TS15, RT-PCR) PMID:26739565
- Ctnnb1 (catenin beta 1): (TS15, immunohistochemistry) PMID:17989236
- Cdh5 (cadherin 5): (TS15, immunohistochemistry) PMID:21932312
- Itga4 (integrin alpha 4): (TS15, RNA in situ) PMID:12021259; (TS15, knock-in reporter) PMID:12021259; 1 more
- Tcf21 (transcription factor 21): (TS15, RNA in situ) PMID:9733105
- Pecam1 (platelet/endothelial cell adhesion molecule 1): (TS15, immunohistochemistry) PMID:21932312; (TS15, immunohistochemistry) PMID:26739565; 1 more
- Pdpn (podoplanin): (TS15, immunohistochemistry) PMID:18265012
- Flna (filamin, alpha): (TS15, immunohistochemistry) PMID:20549728
- Meis1 (Meis homeobox 1): (TS15, RNA in situ) PMID:26411676
- Wt1 (WT1 transcription factor): (TS14, immunohistochemistry) PMID:27752085; (TS15, immunohistochemistry) PMID:18265012; 4 more
- Upk3b (uroplakin 3B): (TS15, RNA in situ) PMID:25389758
